# toxin transmembrane transporter activity

Organism: Xenopus laevis
Source: Gene Ontology annotations
Aspect: molecular function
Evidence codes: IEA electronic annotation

Enables the transfer of a toxin from one side of a membrane to the other. A toxin is a poisonous compound (typically a protein) that is produced by cells or organisms and that can cause disease when introduced into the body or tissues of an organism.

Genes annotated directly (1):
- lrp6.L (LDL receptor related protein 6 L homeolog): enables, IEA

Identifier: GO:0019534
Parent terms: is a transmembrane transporter activity
